Organism: Homo sapiens
Source: miEAA, miRWalk GO mature

microRNAs (8):
hsa-miR-7-5p, hsa-miR-155-5p, hsa-miR-148b-3p, hsa-miR-124-3p, hsa-miR-26b-5p, hsa-miR-375-3p, hsa-miR-30a-5p, hsa-miR-34a-5p

microRNA set: GO0003810 protein glutamine gamma glutamyltransferase activity
